# Chromosome Duplication

Organism: Homo sapiens
Source: Harmonizome dataset HuGE Navigator Gene-Phenotype Associations
Set type: phenotype
Association: gene-phenotype associations by automated GWAS curation
Measurement: genetic association by text-mining

Genes (18):
ABCC1 ABCC6 BMPR1A CRKL CYAT1 FLT1 GATA4 GTF2I MYH11 NDE1 NRXN1 PAK5 SNAI2 STX1A TBK1 VIPR2 XPOT ZFHX4
